Disease: hypertrophic cardiomyopathy 1
Species: Xenopus tropicalis
Database: Alliance of Genome Resources disease annotations
Description: A familial hypertrophic cardiomyopathy that has material basis in heterozygous mutation in the MYH7 gene on chromosome 14q12.
Identifier: DOID:0110307
Synonyms: ASH; asymmetric septal hypertrophy; cardiomyopathy, familial hypertrophic 1; CARDIOMYOPATHY, HYPERTROPHIC, MIDVENTRICULAR, DIGENIC; CMH; CMH1
Parent terms: is a familial hypertrophic cardiomyopathy
Evidence codes: IEA electronic annotation

Associated genes (3):
- cav3 (caveolin 3, gene 1): implicated via orthology, IEA based on CAV3 (Hsa)
- cav3.2 (caveolin 3, gene 2): implicated via orthology, IEA based on CAV3 (Hsa)
- LOC100485637 (myosin-7): implicated via orthology, IEA based on MYH7 (Hsa), Myh6 (Mmu)
